# ABplpapaaa

Organism: Caenorhabditis elegans
Source: WormBase anatomy annotations

embryonic cell

Genes expressed here (15):
- egl-18 (Putative transcription factor egl-18): WBPaper00004833
- elt-6 (Transcription factor elt-6): WBPaper00004833
- F21D5.9 (C2H2-type domain-containing protein): WBPaper00040986
- hcp-3 (Histone H3-like centromeric protein hcp-3): uncertain, WBPaper00005281
- hlh-16 (BHLH domain-containing protein): WBPaper00039859; WBPaper00046940
- hlh-2 (Helix-loop-helix protein hlh-2): WBPaper00046940
- hlh-3 (Helix-loop-helix protein 3): WBPaper00046940
- mig-32 (Polycomb group RING finger protein 3 homolog mig-32): WBPaper00064056
- ngn-1 (Helix-loop-helix protein ngn-1): WBPaper00062169
- nhr-2 (Nuclear hormone receptor family member nhr-2): uncertain, WBPaper00002779
- nhr-23 (Nuclear hormone receptor family member nhr-23): WBPaper00040986
- pop-1 (Protein pop-1): WBPaper00046940
- R144.3 (C2H2-type domain-containing protein): WBPaper00040986
- ref-2 (Zinc finger transcription factor ref-2): WBPaper00033076
- ten-1 (EGF-like domain-containing protein;Teneurin-1;Tox-GHH domain-containing protein): WBPaper00025239

Identifier: WBbt:0006679
Parent terms: is a embryonic cell
